Organism: Homo sapiens
Source: Harmonizome dataset GO Biological Process Annotations 2015
Set type: biological process

Genes (215):
MRPL35 MRPS15 RPS28 SMARCE1 MRPS22 MRPS35 MRPL24 RPL22 UBA52 MRPS17 CFL2 MRPL38 RPL5 MRPS24 MRPS18C MRPL18 KGD4 RPS23 MRPS10 KIF19 RPL30 MRPL42 NFE2 RPS27 MRPL40
RPL27 RPL6 RPS12 SMARCC1 MRPL11 HDAC6 RPS25 RPS9 MRPL4 MRPL46 SMARCC2 MTRF1 RPL39 GAK VPS4A MRPL3 MRPL39 PEX14 RPLP0 MRPS9 MRPL34 MRPS25 KIF18A MRPL51 MRPS7
GFM2 RPS19 RPL3L MRPL49 NAPB RPL35 DSTN MICAL2 MRPL19 MRPL43 RPS15A RPS29 RPS21 MRPL23 RPL37A PTCD3 RPL18A MRPS18B RPL18 RPL26 MRPL1 RPS5 MRPS11 ARID2 SMARCB1
MRPL16 MRPL37 SMARCD3 MRPL13 MRPL9 MRPL28 RPS14 RPS10 RPL9 MRPL14 RPS11 MRPL33 MRPL48 MRPS30 RPL23 RPL36A GADD45GIP1 DNAJC6 RPL3 MRPL54 ARID1A RPS24 RPL37 KIF2A AURKAIP1
MRPL47 RPS20 SUPT16H RPL19 MRPL30 MRPS14 MRPL17 RPL38 H2BC1 CFL1 MRPS23 RPL41 MRPL44 SYNJ1 RPL34 RPL15 GSPT2 MRPS28 MRPL50 CHCHD1 RPL36 MRPL12 RPS4Y1 MRPS16 MRPL21
MRPS34 MRPL15 RPL23A MRPS18A MRPL27 RPS2 RPL35A RPS4X MTRF1L SET MRPL2 RPL28 SMARCD2 RPL11 RPL10A RPL7 MRPS27 RPS15 KIF14 MICAL3 RPL12 VPS4B MRPL22 HSPA8 DAP3
RPL14 RPL10 RPL7A KIF24 MRPL36 RPL4 STMN4 RPS27A MRPS5 AQP2 RPSA MRRF NAPA MRPL41 RPLP2 RPS3 RPS18 MRPL53 RPL8 MRPL52 RPL26L1 MRPS31 RPS8 RPL24 RPL13A
MRPL55 MRPL10 MRPS21 RPS13 DDIT4 MRPS12 MRPL20 TNP1 STMN3 MTRFR GSPT1 MRPS26 RPL27A MRPL58 VIL1 ETF1 KIF2C SMARCD1 RPS16 RPS6 RPL31 STMN1 RPL21 MRPL32 RPLP1
RPL32 SMARCA4 HMGA1 RPL29 RPL13 MRPS33 RPS17 KIF18B MICAL1 H2AC25 RPS7 RPS3A STMND1 KIF2B MRPS6

Set: protein complex disassembly
The disaggregation of a protein complex into its constituent components. Protein complexes may have other associated non-protein prosthetic groups, such as nucleic acids, metal ions or carbohydrate groups. (Gene Ontology, GO_0043241)
Link: http://amigo.geneontology.org/amigo/term/GO:0043241
